Organism: Homo sapiens
Source: GenCC gene-disease validity submissions

Genes (2):
- TUBB4A (tubulin beta 4A class IVa): moderate (autosomal dominant, Genomics England PanelApp); definitive (autosomal dominant, Illumina) PMID:23424103 PMID:23582646; strong (autosomal dominant, Labcorp Genetics (formerly Invitae)) PMID:23582646 PMID:24526230; supportive (autosomal dominant, Orphanet) PMID:23582646; 2 more
- UFM1 (ubiquitin fold modifier 1): supportive (autosomal dominant, Orphanet) PMID:28931644

Disease: leukodystrophy, hypomyelinating, 6
Identifier: MONDO:0012905
